Structure: ABalppapppa
Species: Caenorhabditis elegans
Database: Alliance of Genome Resources curated wild-type expression
Description: embryonic cell
Identifier: WBbt:0006463
Parent terms: is a embryonic cell

Genes expressed here (2):
- elt-6 (Transcription factor elt-6): (Nematoda Life Stage, in situ reporter) PMID:11532911
- egl-18 (Putative transcription factor egl-18): (Nematoda Life Stage, in situ reporter) PMID:11532911
